Organism: Danio rerio
Source: FishEnrichr library GO Biological Process GeneRIF Predicted zscore
Set type: genes predicted for the term from their co-expression with genes already linked to it

Genes (89):
ackr3b, acvrl1, ajuba, akt2, amotl2a, atoh8, boc, cav1, cav3, cdh2, cdh5, chrnd, col18a1a, col1a1b, col2a1b, col4a5, col4a6, creb3l2, cyp26b1, dtnba, dusp6, egfl7, ehd1b, epha4a, fabp7a,
fgfr2, flt1, flt4, foxo4, frem1b, fzd2, gadd45ab, gas6, gja1b, hey2, hspg2, inppl1a, itgb1a, jam3b, jupa, kdrl, klf6a, ldb3a, lum, macf1a, mdka, mef2ca, meis1b, mlc1, mybpc2b,
myh10, mylpfa, myo18aa, myo18ab, myo1b, myo1cb, notch3, nr2f1a, opn1lw2, pard6gb, pax9, plod1a, ppp2r3a, prkar1aa, rab11a, rock2a, rpl5a, rtn4a, six3b, slc1a2b, slc4a4a, slc6a9, smad1, smyd1a, smyhc1,
sox18, sox7, sox9a, sparc, stab2, stac3, tbx2b, tgfb3, tmod4, uqcrb, vclb, vdac2, wls, yap1

Gene set: regulation of membrane permeability (GO:0090559)
